Organism: Homo sapiens
Source: ChEA3 tissue library, osteoblast
Content: genes co-expressed with the factor in samples of this tissue

Co-expressed genes (300):
AC006022.4, AF238380.8, FAM166AP1, FGF4, FIGLA, IL6RP1, MS4A13, OR7E83P, RP11-230C9.1, RP5-1100H13.3, RP5-831C21.1, TRIM49D1, YY1P1, RP11-320N7.1, TNNI1, CHRND, MYH7, OR10R3P, GPR179, PAX7, MYMK, MYF5, GATA5, XAGE1A, C6orf15,
VGLL2, MYOD1, IRS4, CYP4F32P, MAGEB2, AC006548.26, AC073464.11, AP000362.1, CASP1P1, CH17-60O17.1, CH17-60O17.4, CTD-2272G21.1, CTD-2526L21.2, CTD-2587H24.4, CTD-2651B20.2, DUX4L10, DUX4L11, DUX4L14, DUX4L15, ENSAP3, FAM8A3P, FGFR1OP2P1, GAGE12C, GAGE12D, GKN3P,
HBZ, HMGB1P29, IGHV3-79, IGLV3-29, IGLV7-46, KRTAP8-2P, LA16C-349E11.1, MGAT2P1, MRPL50P1, MTCO2P4, MYCLP2, NCOR1P3, OR8S21P, PPP1R26P3, PPP1R2P5, RP1-66C13.4, RP11-1149M3.2, RP11-130N24.2, RP11-16F15.4, RP11-179A10.3, RP11-197B12.1, RP11-294C11.11, RP11-300I6.5, RP11-366M4.14, RP11-408E5.4,
RP11-432M8.19, RP11-544M22.3, RP11-636N17.1, RP11-983G14.2, RP4-607J2.1, RPL7P3, RPP40P2, SSR1P2, TRBV12-2, TRIM43CP, TRIM51BP, UGT1A5, UNCX, USP17L12, USP17L21, VDAC1P12, VN1R91P, IGHV3-42, RP11-294C11.3, SHD, RP6-24A23.6, RP1-302G2.5, MEPE, TAC3, F13A1,
RAPSN, WT1, ELAVL2, MYBPC1, KCNH2, SMYD1, ACTC1, MYL1, NOP56P2, ADGRA1, BPIFA1, ASB5, NPY5R, MYL2, MSTN, NCAPGP2, GABRA3, L1CAM, LBX1, KCNQ2, BECN2, UTF1, POU4F1, NKX2-1, CDH15,
MYOG, ALPK3, AVPR2, FNDC5, PRAME, CIR1P2, HOXB8, SOX8, HOXB6, PAGE2, LHX6, CHRNA1, WNT3A, NGFR, BEND4, OR2W3, HOXB5, TNNT2, MAGEB6, MYO18B, CDX2, EPHA7, UTS2R, SFRP5, DUSP9,
KLHL41, PRRT4, MYL11, MNX1, SGCA, SAGE1, CAMKV, SBK2, DUSP13B, ACTA1, NRAP, DUX4L13, GH2, IGHVII-65-1, NKX2-4, CAV3, MMP9, CT45A10, RP11-775A1.2, FOXD3, RP11-723C11.2, SOX21, FLT4, KLK8, TNFRSF13C,
HOXB9, HS3ST5, HOXB3, GZMB, PRR35, CKM, FITM1, SP9, MB, NNAT, HMX1, XIRP2, NES, ARPP21, CBFA2T3, MAPK15, GATA4, MAGEA2, TNNC1, TCF15, KLHL40, MYBPH, AMH, GALNT13, IGFBPL1,
MYO3A, MAGEA1, TRIM58, JPH1, CHRNG, PAGE5, ELMOD1, RBFOX1, GATM, HOOK1, OLIG2, CHRNA4, ACTB, MUSK, PITX3, MGAT5B, ARHGAP4, VASH2, MYF6, PRF1, FXYD6, NKX3-2, FAM163B, AC079987.2, RP13-26D14.2,
TRGV2, FGFR4, RASGRF1, TP73, EN2, MEGF10, BMP7, MAGEA4, RP11-551L14.8, TNNT3, SFTA3, MPO, LRRC17, RP1-85D24.1, LAD1, LHX1, MATK, CHRNB1, LTK, FRMPD1, LIN28B, DOK7, GABRQ, MYCL, NKAIN4,
DLL1, TBX20, COX6A2, SMPX, ILF3, HAND1, QRFPR, PRDM13, TMEM229A, GPC2, FOLR1, GBX1, CA2, IGKV1OR-2, NKX1-2, KCNJ4, LYPD6, CRPP1, RP11-641A6.8, SCGB1C1, TRDV2, OR2T8, PDX1, BHLHE23, CARD18,
GRPEL2P3, IGHV7-81, IGLC3, NUP210P1, OR2AT2P, OR7E163P, RP11-169D4.4, RP11-273P3.1, RP11-63E5.1, RPL23AP28, WNK2, IGLV11-55, TRIM55, VSIG2, TIE1, HBB, FXYD6-FXYD2, ACTN2, RP11-415I12.2, HOXB4, NCAM1, MEIOB, AC144838.2, OR4K3, OR5D3

Transcription factor: SPIC (Spi-C transcription factor)
